Organism: Homo sapiens
Source: Harmonizome dataset Reactome Pathways
Set type: pathway
Association: protein-pathway associations from curated pathways
Measurement: association by literature curation

Genes (14):
CREBBP, EP300, IFIH1, IFNB1, IKBKE, IRF3, IRF7, MAVS, RIGI, RNF135, SIKE1, TBK1, TRAF3, TRIM25

Gene list: TRAF3-dependent IRF activation pathway
Link: http://www.reactome.org/PathwayBrowser/#/R-HSA-918233
